Organism: Rattus norvegicus
Source: miEAA, GO Annotations indirect mature

microRNAs (4):
- rno-miR-146a-5p
- rno-miR-190a-5p
- rno-miR-27b-3p
- rno-miR-9a-5p

microRNA set: leukocyte migration involved in inflammatory response (GO:0002523)
